# cell motility involved in cerebral cortex radial glia guided migration

Organism: Homo sapiens
Source: Gene Ontology annotations
Aspect: biological process
Evidence codes: IEA electronic annotation; ISS sequence or structural similarity

The movement of a cell along the process of a radial glial cell involved in cerebral cortex glial-mediated radial migration.

Genes annotated directly (1):
- DAB2IP (DAB2 interacting protein): involved in, ISS; IEA

Further genes annotated to more specific terms (4):
SRGAP2 SRGAP2C SUN2 SUN1

Identifier: GO:0021814
Synonyms: cell locomotion involved in cerebral cortex glial-mediated radial migration
Parent terms: is a cell motility; part of cerebral cortex radial glia-guided migration
Child terms with annotated genes: modulation of microtubule cytoskeleton involved in cerebral cortex radial glia guided migration (4)
